Organism: Homo sapiens
Source: Gene Ontology annotations
Aspect: biological process
Evidence codes: IBA biological aspect of ancestor; IDA direct assay; IMP mutant phenotype

Genes annotated directly (5):
- LINC00115 (long independently transcribed non-coding RNA 115): involved in, IDA PMID:34643030; IDA PMID:34697900
- FMR1 (fragile X messenger ribonucleoprotein 1): involved in, IMP PMID:25464849
- LINC-ROR (long independently transcribed non-coding RNA, regulator of reprogramming): involved in, IMP PMID:23541921
- DND1 (DND microRNA-mediated repression inhibitor 1): involved in, IDA PMID:18155131; IBA
- ELAVL1 (ELAV like RNA binding protein 1): involved in, IMP PMID:26595526

Further genes annotated to more specific terms (13):
- HOXB-AS3 (HOXB cluster antisense RNA 3)
- BCDIN3D (BCDIN3 domain containing RNA methyltransferase)
- IL6 (interleukin 6)
- HNF1A (HNF1 homeobox A)
- TENT2 (terminal nucleotidyltransferase 2)
- LIN28A (lin-28 RNA binding posttranscriptional regulator A)
- OIP5-AS1 (OIP5 antisense RNA 1)
- LIN28B (lin-28 RNA binding posttranscriptional regulator B)
- ELOC (elongin C)
- ZSWIM8 (zinc finger SWIM-type containing 8)
- ELOB (elongin B)
- STAT3 (signal transducer and activator of transcription 3)
- ZC3H10 (zinc finger CCCH-type containing 10)

GO term: negative regulation of miRNA-mediated gene silencing
A process that decreases the rate, frequency, or extent of gene silencing by a microRNA (miRNA).
Identifier: GO:0060965
Synonyms: negative regulation of gene silencing by microRNA; negative regulation of gene silencing by miRNA
Parent terms: is a regulation of miRNA-mediated gene silencing; is a negative regulation of post-transcriptional gene silencing by regulatory ncRNA
Regulates: negatively regulates miRNA-mediated post-transcriptional gene silencing
Child terms with annotated genes: target-directed miRNA degradation (5); negative regulation of miRNA processing (8)
